Gene list: DNA Damage
Species: Homo sapiens
Database: Harmonizome dataset HuGE Navigator Gene-Phenotype Associations
Set type: phenotype
Association: gene-phenotype associations by automated GWAS curation
Measurement: genetic association by text-mining

Genes (216):
ABCB1, ABRAXAS1, ACE, ADH1B, AGT, AHR, ALAD, ALDH2, AOX1, APEX1, APOA5, AS3MT, ATM, ATR, BHMT, BLM, BRAF, BRCA1, BRCA2, BRIP1, CASP8, CAT, CCND1, CD5, CDH1,
CDKN1A, CENPH, CHEK1, CHEK2, CHRNA3, CHRNA4, CHRNA5, CHRNB4, COMT, CYBA, CYP1A1, CYP1B1, CYP2A6, CYP2B6, CYP2C9, CYP2D6, CYP2E1, CYP3A5, DCLRE1C, DNMT1, DNMT3B, DUT, EGFR, EHMT2, EPHX1,
EPHX3, EPHX4, ERCC1, ERCC2, ERCC4, ERCC5, ERCC6, ERCC8, EXO1, FANCG, FAS, FEN1, FOLH1, FPGS, GCLM, GGH, GGT1, GHRHR, GLRX, GNMT, GPX1, GSR, GSTA1, GSTA2, GSTM1,
GSTO1, GSTP1, GSTT1, GSTT2, H2AX, HBB, HMGCR, HP, HPRT1, IFNG, IGF2R, IL16, IL19, INS, IRS1, JAK2, KIT, KL, KLC3, KLRC4, KNTC1, LIG1, LIG3, LIG4, LILRA4,
MAD2L2, MAT1A, MBD4, MC1R, MDM2, MGMT, MGP, MLH1, MLH3, MPG, MPO, MRE11, MSH2, MSH3, MSH4, MSH5, MTF1, MTHFD1, MTHFR, MTR, MTRR, MUTYH, MYH1, NAT1, NAT2,
NBN, NDC80, NEIL1, NEIL2, NF1, NFE2L2, NHEJ1, NHERF2, NOTCH1, NQO1, NRAS, NUDT1, OGG1, OSGEP, PALB2, PARP1, PARP3, PARP4, PCNA, PMS2, POLB, POLD1, POLI, POLK, POLL,
POLM, POLR1G, PON1, PON2, PPARGC1A, PRDX2, PRKDC, PRMT8, PTEN, RAD18, RAD23A, RAD23B, RAD50, RAD51, RAD52, RASSF1, RECQL4, REV1, REV3L, RFC1, RHNO1, RIF1, S100A1, SETX, SHMT1,
SIRT1, SLC19A1, SLC46A1, SMARCA5, SMARCC2, SMARCD1, SMARCD2, SMARCD3, SMUG1, SOD1, SOD2, STAT3, TDG, TGFB1, TGFBR1, TNF, TNFSF10, TOPBP1, TP53, TP53BP1, TPMT, TXNRD1, TXNRD2, TYMS, UGT1A1,
UGT1A6, UGT1A7, UNG, VDR, WDR3, WRN, XPA, XPC, XRCC1, XRCC2, XRCC3, XRCC4, XRCC5, XRCC6, ZC3H13, ZNF350
